Organism: Drosophila melanogaster
Source: FlyEnrichr library GO Biological Process GeneRIF
Set type: genes linked to the term through PubMed papers that mention both

Genes (10):
CYLD, ban, Rox8, asp, hpo, Socs36E, br, Tlk, tsr, Cul2

Gene set: nuclear migration (GO:0007097)
